Gene list: PMC6656886-41598 2019 47077 MOESM2 ESM.xlsx-up-Unnamed 1
Species: Homo sapiens
Database: Enrichr library Rummagene signatures
Study: PMC6656886
Set type: gene sets mined from supplementary tables of open-access papers
Resource: https://rummagene.com/

Labelled up (88):
- SIRPB1 (signal regulatory protein beta 1)
- POLR2J2 (RNA polymerase II subunit J2)
- ANO9 (anoctamin 9)
- TSPAN18 (tetraspanin 18)
- PIK3IP1 (phosphoinositide-3-kinase interacting protein 1)
- BLK (BLK proto-oncogene, Src family tyrosine kinase)
- H3C15 (H3 clustered histone 15)
- PRKY (protein kinase Y-linked (pseudogene))
- DDTL (D-dopachrome tautomerase like)
- RPS4X (ribosomal protein S4 X-linked)
- ZMAT3 (zinc finger matrin-type 3)
- TTC9 (tetratricopeptide repeat domain 9)
- PLCG1 (phospholipase C gamma 1)
- RASA4B (RAS p21 protein activator 4B)
- HIP1R (huntingtin interacting protein 1 related)
- PLVAP (plasmalemma vesicle associated protein)
- DDX11 (DEAD/H-box helicase 11)
- ICOS (inducible T cell costimulator)
- OR2W3 (olfactory receptor family 2 subfamily W member 3)
- PRKX (protein kinase cAMP-dependent X-linked catalytic subunit)
- NIPSNAP1 (nipsnap homolog 1)
- SLC7A6 (solute carrier family 7 member 6)
- CIB1 (calcium and integrin binding 1)
- KCNA3 (potassium voltage-gated channel subfamily A member 3)
- RNF125 (ring finger protein 125)
- GIMAP4 (GTPase, IMAP family member 4)
- CCR4 (C-C motif chemokine receptor 4)
- DDX11L8 (DEAD/H-box helicase 11 like 8 (pseudogene))
- IL11RA (interleukin 11 receptor subunit alpha)
- PCED1B (PC-esterase domain containing 1B)
- EPPK1 (epiplakin 1)
- RSAD1 (radical S-adenosyl methionine domain containing 1)
- WDR77 (WD repeat domain 77)
- POLR2J3 (RNA polymerase II subunit J3)
- BIRC3 (baculoviral IAP repeat containing 3)
- LEF1 (lymphoid enhancer binding factor 1)
- RPL18 (ribosomal protein L18)
- TBC1D4 (TBC1 domain family member 4)
- CD27 (CD27 molecule)
- EVL (Enah/Vasp-like)
- NELL2 (neural EGFL like 2)
- SHISAL2A (shisa like 2A)
- CD2 (CD2 molecule)
- GPR132 (G protein-coupled receptor 132)
- EIF4B (eukaryotic translation initiation factor 4B)
- ZNF880 (zinc finger protein 880)
- BACH2 (BACH transcriptional regulator 2)
- CCR7 (C-C motif chemokine receptor 7)
- SLAMF1 (signaling lymphocytic activation molecule family member 1)
- SHISA4 (shisa family member 4)
- BCL11B (BCL11 transcription factor B)
- PLEC (plectin)
- PRAG1 (PEAK1 related, kinase-activating pseudokinase 1)
- SIRPG (signal regulatory protein gamma)
- ANKHD1 (ankyrin repeat and KH domain containing 1)
- ANKHD1-EIF4EBP3 (ANKHD1-EIF4EBP3 readthrough)
- MED29 (mediator complex subunit 29)
- SMIM3 (small integral membrane protein 3)
- ETS1 (ETS proto-oncogene 1, transcription factor)
- MYBL2 (MYB proto-oncogene like 2)
- ATP8B2 (ATPase phospholipid transporting 8B2)
- UBASH3A (ubiquitin associated and SH3 domain containing A)
- NOG (noggin)
- ABLIM1 (actin binding LIM protein 1)
- CD5 (CD5 molecule)
- TMEM106A (transmembrane protein 106A)
- H3C14 (H3 clustered histone 14)
- CAMK4 (calcium/calmodulin dependent protein kinase IV)
- DDT (D-dopachrome tautomerase)
- H3C13 (H3 clustered histone 13)
- DDX12P (DEAD/H-box helicase 12, pseudogene)
- POLR2J (RNA polymerase II subunit J)
- GZMK (granzyme K)
- TTC39C (tetratricopeptide repeat domain 39C)
- TMEM63A (transmembrane protein 63A)
- KAT2B (lysine acetyltransferase 2B)
- FLNB (filamin B)
- LDLRAP1 (low density lipoprotein receptor adaptor protein 1)
- FAM111A (FAM111 trypsin like peptidase A)
- CDC25B (cell division cycle 25B)
- CD3D (CD3 delta subunit of T-cell receptor complex)
- RASA4 (RAS p21 protein activator 4)
- ITGA6 (integrin subunit alpha 6)
- CD52 (CD52 molecule)
- PUDP (pseudouridine 5'-phosphatase)
- PEX6 (peroxisomal biogenesis factor 6)
- CARMIL2 (capping protein regulator and myosin 1 linker 2)
- IL7R (interleukin 7 receptor)
